Disease: Vitamin B 6 Deficiency
Species: Homo sapiens
Database: DisGeNET, all sources
UMLS: C0936215
Class: Disease or Syndrome

Score 0.1 to 0.3 (1):
AHCY

Score below 0.1, mostly text-mined (10):
- CBS (cystathionine beta-synthase)
- CISH (cytokine inducible SH2 containing protein)
- DDC (dopa decarboxylase)
- GPT (glutamic--pyruvic transaminase)
- IFNG (interferon gamma)
- IL2 (interleukin 2)
- IL4 (interleukin 4)
- MTHFR (methylenetetrahydrofolate reductase)
- PIGV (phosphatidylinositol glycan anchor biosynthesis class V)
- LOC102724560 (cystathionine beta-synthase like)
